GO term: regulation of mitochondrial ATP synthesis coupled proton transport
Species: Mus musculus
Database: Gene Ontology annotations
Description: Any process that modulates the frequency, rate or extent of mitochondrial ATP synthesis coupled proton transport.
Identifier: GO:1905706
Parent terms: is a regulation of ATP biosynthetic process
Regulates: regulates proton motive force-driven mitochondrial ATP synthesis
Child terms with annotated genes: negative regulation of mitochondrial ATP synthesis coupled proton transport (1)
Aspect: biological process
Evidence codes: IBA biological aspect of ancestor; IEA electronic annotation; IMP mutant phenotype; ISO sequence orthology

Genes annotated directly (3):
- Atpsckmt (ATP synthase C subunit lysine N-methyltransferase): involved in, IMP PMID:30530489; IBA; IEA; ISO
- Antkmt (adenine nucleotide translocase lysine methyltransferase): involved in, IBA
- Dnajc30 (DnaJ heat shock protein family (Hsp40) member C30): involved in, IMP PMID:30318146

Further genes annotated to more specific terms (1):
- Atp5if1 (ATP synthase inhibitory factor subunit 1)
